# Birdshot chorioretinopathy

Organism: Homo sapiens
Source: Enrichr library Rare Diseases AutoRIF Gene Lists
Set type: genes associated with a disease
Resource: https://amp.pharm.mssm.edu/geneshot/

Genes (50):
- KIR3DL1 (killer cell immunoglobulin like receptor, three Ig domains and long cytoplasmic tail 1)
- IL21 (interleukin 21)
- IL10 (interleukin 10)
- IL6 (interleukin 6)
- TLE5 (TLE family member 5, transcriptional modulator)
- IL2RA (interleukin 2 receptor subunit alpha)
- FOXP3 (forkhead box P3)
- RCVRN (recoverin)
- POLE (DNA polymerase epsilon, catalytic subunit)
- KIR2DL2 (killer cell immunoglobulin like receptor, two Ig domains and long cytoplasmic tail 2)
- HLA-B (major histocompatibility complex, class I, B)
- GFAP (glial fibrillary acidic protein)
- TYRP1 (tyrosinase related protein 1)
- IL17C (interleukin 17C)
- ERAP2 (endoplasmic reticulum aminopeptidase 2)
- TGFB1 (transforming growth factor beta 1)
- KIR2DL1 (killer cell immunoglobulin like receptor, two Ig domains and long cytoplasmic tail 1)
- RPE (ribulose-5-phosphate-3-epimerase)
- CD19 (CD19 molecule)
- CD4 (CD4 molecule)
- BCR (BCR activator of RhoGEF and GTPase)
- C2 (complement C2)
- ERAP1 (endoplasmic reticulum aminopeptidase 1)
- IL1R2 (interleukin 1 receptor type 2)
- TECPR2 (tectonin beta-propeller repeat containing 2)
- HLA-DRB1 (major histocompatibility complex, class II, DR beta 1)
- MAP4K4 (mitogen-activated protein kinase kinase kinase kinase 4)
- KIR3DS1 (killer cell immunoglobulin like receptor, three Ig domains and short cytoplasmic tail 1)
- RPE65 (retinoid isomerohydrolase RPE65)
- PRSS1 (serine protease 1)
- BAD (BCL2 associated agonist of cell death)
- CD68 (CD68 molecule)
- UBAC2 (UBA domain containing 2)
- TNF (tumor necrosis factor)
- ICAM1 (intercellular adhesion molecule 1)
- HP (haptoglobin)
- CPD (carboxypeptidase D)
- HLA-DRA (major histocompatibility complex, class II, DR alpha)
- HLA-A (major histocompatibility complex, class I, A)
- PTS (6-pyruvoyltetrahydropterin synthase)
- STAT4 (signal transducer and activator of transcription 4)
- STAT3 (signal transducer and activator of transcription 3)
- GZMK (granzyme K)
- KY (kyphoscoliosis peptidase)
- CCS (copper chaperone for superoxide dismutase)
- ERG (ETS transcription factor ERG)
- KIR2DS1 (killer cell immunoglobulin like receptor, two Ig domains and short cytoplasmic tail 1)
- MCAM (melanoma cell adhesion molecule)
- KIR2DS2 (killer cell immunoglobulin like receptor, two Ig domains and short cytoplasmic tail 2)
- ANG (angiogenin)
